forelimb nail
Mus musculus, Alliance of Genome Resources curated wild-type expression

Identifier: EMAPA:35349
Parent terms: is a nail; part of forelimb digit
Aspect: anatomical structure

Genes expressed here (1):
- Msx2 (msh homeobox 2): (TS24, RNA in situ) PMID:12782276
